Positive regitine blocking test
Homo sapiens, DisGeNET, all sources

UMLS: C4025594
Class: Finding

Score 0.1 to 0.3 (15):
DLST, FH, GDNF, MAX, MDH2, RET, SDHA, SDHB, SDHC, SDHD, VHL, SLC25A11, KIF1B, SDHAF2, TMEM127
